Gene list: Host-mediated Activation of Viral Genome Replication (GO:0044829)
Species: Homo sapiens
Database: Enrichr library GO Biological Process 2026
Set type: genes annotated to a Gene Ontology biological process
Resource: http://www.geneontology.org/

Genes (9):
PPIB VAPB ZFYVE1 VAPA EEF1A1 TBC1D20 PIK3C3 YTHDC2 NUCKS1
